sphingophospholipase activity
Schizosaccharomyces pombe, Gene Ontology annotations

Catalysis of the hydrolysis of a sphingophospholipid.

Identifier: GO:0120570
Parent terms: is a phospholipase activity
Child terms with annotated genes: sphingomyelin phosphodiesterase activity (1); inositol phosphosphingolipid phospholipase activity (1)
Aspect: molecular function
Evidence codes: IEA electronic annotation

Genes annotated directly (1):
- css1 (inositol phosphosphingolipid phospholipase C Css1): enables, IEA
